Organism: Drosophila melanogaster
Source: FlyBase gene groups

Members (12):
BomBc1 BomBc2 BomBc3 BomS1 BomS2 BomS3 BomS4 BomS5 BomS6 BomT1 BomT2 BomT3

Gene group: Bomanins (BOM)
Identifier: FBgg0000721
